Organism: Mus musculus
Source: miEAA, miRTarBase mature

microRNAs (1):
mmu-let-7b-5p

microRNA set: Slc22a6
